# monooxygenase activity

Organism: Candidozyma auris
Source: Gene Ontology annotations
Aspect: molecular function
Evidence codes: IEA electronic annotation

Catalysis of the incorporation of one atom of molecular oxygen (O2) into the substrate and the reduction of the other atom of O2 to water.

Genes annotated directly: enables, IEA (25):
B9J08_001588, B9J08_002063, ERG11, B9J08_004478, CJI97_001240, B9J08_005548, B9J08_001364, B9J08_005308, B9J08_004885, CJI97_004225, B9J08_002668, CJI97_004538, CJI97_001156, B9J08_001525, CJI97_005392, B9J08_001372, CJI97_001089, CJI97_004973, CJI97_001893, B9J08_001515, CJI97_002721, B9J08_002349, ERG5, CJI97_001722, CJI97_004567

Further genes annotated to more specific terms (12):
CJI97_002744, CJI97_000262, CJI97_005255, B9J08_003121, CJI97_002202, B9J08_001281, B9J08_003709, CJI97_001325, B9J08_002692, CJI97_004215, B9J08_005171, CJI97_003193

Identifier: GO:0004497
Parent terms: is a oxidoreductase activity
Child terms with annotated genes: 3-demethoxyubiquinol 3-hydroxylase activity (1); oxidoreductase activity, acting on single donors with incorporation of molecular oxygen, incorporation of one atom of oxygen (internal monooxygenases or internal mixed function oxidases) (2); oxidoreductase activity, acting on paired donors, with incorporation or reduction of molecular oxygen, NAD(P)H as one donor, and incorporation of one atom of oxygen (6); oxidoreductase activity, acting on paired donors, with incorporation or reduction of molecular oxygen, reduced flavin or flavoprotein as one donor, and incorporation of one atom of oxygen (14); inositol oxygenase activity (2)
